ZNF641 (zinc finger protein 641)
Homo sapiens, ChEA3 tissue library, brain

Content: genes co-expressed with the factor in samples of this tissue

Co-expressed genes (300):
NDFIP1P1, RP11-18O15.1, CTB-88F18.2, RP11-348M3.2, LPP, RP11-831F12.4, CBLC, TBC1D28, ARID5B, PIP5K1B, LYPD6, GPR87, ZKSCAN7, ATP4B, XG, RINT1, RPL7P46, AP004289.2, TTC17, TOR1AIP1, N4BP2L2, CCDC14, GRPR, ATP6V1C1, TSPY2,
VMP1, MMRN2, PALLD, AC009237.8, SFMBT2, ATP5MC1P5, CDY3P, ZFX, PPIAP30, HERC4, KLK4, SRSF6, ENAH, RP13-210D15.8, AC109631.1, BLZF2P, AC005189.6, MAP1B, PHLPP2, YME1L1, RP1-149A16.16, AC005351.1, ATP6V0E1P1, MRPL57P3, TTN,
POLHP1, DEPTOR, RC3H2, ACTA2, NBEAL1, KDM5D, SORBS2, RP11-579O24.1, RP11-758G22.2, BLTP1, ATP9B, RP11-678D18.1, MROH9, NR2C2, PCDH7, PHC3, CYP2R1, ME1, DPP10, SNX14, HTN1, ZNF271P, PEAK1, VPS13C, POF1B,
POMK, RBM7, RAB11A, OSBP, CDH8, GOLGB1, LEMD3, ALG11, RP11-320P11.1, SEPTIN11, OPHN1, TTC3, RP11-51L5.7, CHD9, LPCAT2, SMARCE1, SHISA9, CEP170, RASGRF2, ABCB6, SHC4, CNTNAP2, ABCC6P2, TUBBP10, KLRC4,
APOL4, NUMB, RP11-290L7.3, C8orf34, TNIK, DCAF13P3, DST, CALM2, ZNF890P, SF3B1, BRD10, RP11-33B1.1, CALD1, PPM1A, ATP6V1B2, NAPG, TANC2, PAPSS1, ATAD1, BDNF, FAM20A, NECAP1, ANKRD36BP2, NBEA, NFAT5,
RP1-303A1.1, SMG1, VPS41, RP11-117N2.2, EXOC8, FOCAD, MACF1, RIC1, SCN9A, KRT17P5, IQCF3, NUDT3, MORC4, APC, RAPH1, RASSF3, PAK3, CCND2, DCHS2, KRT8P15, FTO, CAMSAP2, BIRC6, PDZD8, RABGAP1L,
ANKRA2, ASTN2, XAF1, KPNA5, KCNV1, FANCD2P2, RGPD6, ZKSCAN5, GNA14, CYSLTR1, CCSER2, SCN3A, OR10AC1, CHRM3, CFLAR, SFT2D2, SENP6, GNE, ZMAT3, UBE2W, RALGAPA1, TRIM80P, TRANK1, PTK2, ECM2,
PARP8, RAB3B, ATRX, DOCK5, ANO4, ANKRD50, WDPCP, KIF3A, G3BP2, DNAH7, TAOK1, RP11-1029F8.1, SGIP1, KYNU, FAM241A, PIK3CA, USP53, REEP1, GSK3B, FAM199X, ERC2, PDE4D, RP11-484L7.2, AL023806.1, FRY,
UBE2H, AHI1, RTN4, ARHGEF12, USP37, PPP1R12A, CCDC184, AKR1B15, AKT3, CLASP2, SSH2, SS18L1, TP53BP1, VCPIP1, SLC71A1, UEVLD, GRIN3A, PDE1C, UNC79, TRIM69, MAGI2, KIDINS220, AP5M1, LMBRD2, NUP43,
VPS13B, MYO5A, ZNF264, FRK, GRIA1, PARP6, UBR3, DMXL2, NRXN1, CDKL2, MALT1, RPAP2, TM4SF18, ARL10, TMEM45A, BLOC1S6, YWHAZ, ATP10B, PJA2, HACE1, XIAP, TCAF2, TMEM212, HECW1, KLF8,
GRIA2, SPTBN1, EPPIN, CACNA2D1, NCOR1, AFF4, C1orf56, EYS, RANBP2, ATP9A, SAMD12, RP11-723O4.6, CSRNP3, ADAM32, BCAT1, HTN3, TTLL7, RHOJ, DNAJC10, TBC1D8B, NAV3, ANK3, FGF12, CTD-2554C21.2, RP11-749H20.3,
DYNC2H1, MYCBP2, PCLO, ANK2, TRAPPC3L, SULT1B1, PNMA2, RP11-91P24.1, TANK, HAPSTR1, MIPOL1, ZNF81, PUS7L, NIN, CASP8AP2, BMPR2, NEDD4, RANBP3L, ULK2, NTRK3, PARP15, KALRN, ATP8A2, FMN1, ORC4
